Gene list: kcnq2
Organism: Homo sapiens
Source: Harmonizome dataset GeneRIF Biological Term Annotations
Set type: biological term
Association: gene-biological term associations from literature-supported statements describing functions of genes
Measurement: association by literature curation
potassium channel, voltage gated KQT-like subfamily Q, member 2. The M channel is a slowly activating and deactivating potassium channel that plays a critical role in the regulation of neuronal excitability. The M channel is formed by the association of the protein encoded by this gene and a related protein encoded by the KCNQ3 gene, both integral membrane proteins. M channel currents are inhibited by M1 muscarinic acetylcholine receptors and activated by retigabine, a novel anti-convulsant drug. Defects in this gene are a cause of benign familial neonatal convulsions type 1 (BFNC), also known as epilepsy, benign neonatal type 1 (EBN1). At least five transcript variants encoding five different isoforms have been found for this gene. [provided by RefSeq, Jul 2008] (NCBI Entrez Gene Database, 3785)

Genes (9):
OGG1 STX1A REST AGTR1 SCN1A KCNQ3 SCN2A KCNQ2 SP1
